GOBP_REGULATION_OF_POTASSIUM_ION_EXPORT_ACROSS_PLASMA_MEMBRANE
Mus musculus, MSigDB 2026.2.Mm, GO biological process

regulation of potassium ion export across plasma membrane

Exact source: GO:1903764

Members (12):
- Kcnip2 (Kv channel-interacting protein 2)
- Wnk4 (WNK lysine deficient protein kinase 4)
- Wwp2 (WW domain containing E3 ubiquitin protein ligase 2)
- Dlg1 (discs large MAGUK scaffold protein 1)
- Nedd4 (neural precursor cell expressed, developmentally down-regulated 4)
- Ano6 (anoctamin 6)
- Kcne3 (potassium voltage-gated channel, Isk-related subfamily, gene 3)
- Kcne5 (potassium voltage-gated channel subfamily E regulatory subunit 5)
- Cav1 (caveolin 1, caveolae protein)
- Nppa (natriuretic peptide type A)
- Nedd4l (neural precursor cell expressed, developmentally down-regulated gene 4-like)
- Kcnh2 (potassium voltage-gated channel, subfamily H (eag-related), member 2)
